vitamin transport
Homo sapiens, Harmonizome dataset GO Biological Process Annotations 2023

The directed movement of vitamins into, out of or within a cell, or between cells, by means of some agent such as a transporter or pore. A vitamin is one of a number of unrelated organic substances that occur in many foods in small amounts and that are necessary in trace amounts for the normal metabolic functioning of the body. (Gene Ontology, GO_0051180)

Link: http://amigo.geneontology.org/amigo/term/GO_0051180
Set type: biological process
Association: gene-biological process associations from curated gene annotations
Measurement: association by literature curation

Genes (40):
- SLC19A2 (solute carrier family 19 member 2)
- SLC52A1 (solute carrier family 52 member 1)
- SLC2A8 (solute carrier family 2 member 8)
- SLC2A4 (solute carrier family 2 member 4)
- FOLR2 (folate receptor beta)
- SLC52A2 (solute carrier family 52 member 2)
- TCN1 (transcobalamin 1)
- SLC22A1 (solute carrier family 22 member 1)
- SLC19A3 (solute carrier family 19 member 3)
- SLC2A10 (solute carrier family 2 member 10)
- FOLR3 (folate receptor gamma)
- SLC19A1 (solute carrier family 19 member 1)
- CUBN (cubilin)
- PDPN (podoplanin)
- SLC25A32 (solute carrier family 25 member 32)
- CD320 (CD320 molecule)
- FOLR1 (folate receptor alpha)
- ABCC1 (ATP binding cassette subfamily C member 1 (ABCC1 blood group))
- ABCG2 (ATP binding cassette subfamily G member 2 (JR blood group))
- SLC5A6 (solute carrier family 5 member 6)
- SLC52A3 (solute carrier family 52 member 3)
- GBA1LP (glucosylceramidase beta 1 like, pseudogene)
- TTPA (alpha tocopherol transfer protein)
- TCN2 (transcobalamin 2)
- APOA1 (apolipoprotein A1)
- ABCD4 (ATP binding cassette subfamily D member 4)
- SLC2A6 (solute carrier family 2 member 6)
- LRP2 (LDL receptor related protein 2)
- NPC1L1 (NPC1 like intracellular cholesterol transporter 1)
- SLC27A1 (solute carrier family 27 member 1)
- SLC2A2 (solute carrier family 2 member 2)
- SLC2A1 (solute carrier family 2 member 1)
- SLC23A2 (solute carrier family 23 member 2)
- ABCD1 (ATP binding cassette subfamily D member 1)
- CBLIF (cobalamin binding intrinsic factor)
- SLC2A14 (solute carrier family 2 member 14)
- SLC46A1 (solute carrier family 46 member 1)
- AFM (afamin)
- SLC2A3 (solute carrier family 2 member 3)
- SLC35F3 (solute carrier family 35 member F3)
